Organism: Mus musculus
Source: Gene Ontology annotations
Aspect: cellular component
Evidence codes: IEA electronic annotation; ISO sequence orthology; ISS sequence or structural similarity

Genes annotated directly (7):
- Ank1 (ankyrin 1, erythroid): part of, ISS; ISO
- Aqp1 (aquaporin 1): part of, ISS; IEA; ISO
- Epb42 (erythrocyte membrane protein band 4.2): part of, ISS; IEA; ISO
- Gypa (glycophorin A): part of, ISS; ISO
- Rhag (Rh associated glycoprotein): part of, IEA; ISO
- Rhd (Rh blood group, D antigen): part of, ISO
- Slc4a1 (solute carrier family 4 (anion exchanger), member 1): part of, ISS; IEA; ISO

GO term: ankyrin-1 complex
A complex composed of ANK1, RHCE, RHAG, SLC4A1, EPB42, GYPA, GYPB and AQP1, that functions in the stability and shape of the erythrocyte membrane in human.
Identifier: GO:0170014
Synonyms: ankyrin complex; erythrocyte ankyrin-1 complex
Parent terms: is a membrane protein complex
